# Fibromuscular dysplasia

Organism: Homo sapiens
Source: Enrichr library Rare Diseases GeneRIF Gene Lists
Set type: genes associated with a disease
Resource: https://www.ncbi.nlm.nih.gov/gene/about-generif

Genes (15):
ACE ACTA2 AGT AGTR1 DYNC2H1 EDN1 ELAVL1 MYLK OBSCN PGR PHACTR1 RNF213 SERPINA1 TGFB1 YY1AP1
